Organism: Drosophila melanogaster
Source: Alliance of Genome Resources curated wild-type expression

Genes expressed here (30):
- 18w (18 wheeler): (embryonic stage 13, in situ reporter) PMID:7848870; (embryonic stage 14, in situ reporter) PMID:7848870; 12 more
- Antp (Antennapedia): (embryonic stage 13, RNA in situ) PMID:1976090
- bon (bonus): (embryonic stage, in situ reporter) PMID:9409832
- CG10345 (uncharacterized protein): (third instar - cleared gut stage, RNA in situ) PMID:21948708
- Cht2 (Chitinase 2): (embryonic stage 17, immunohistochemistry) PMID:27832982
- crc (cryptocephal): (wandering third instar larval stage, RNA in situ) PMID:10924469
- ct (cut): (embryonic stage 12, RNA in situ) PMID:1977661; (embryonic stage 14, immunohistochemistry) PMID:1977661; 16 more
- Ddc (Dopa decarboxylase): (larval stage, in situ reporter) PMID:9343437
- dpp (decapentaplegic): (embryonic stage, in situ reporter)
- ds (dachsous): (embryonic stage 14, in situ reporter) PMID:7601355
- dsb (debris buster): (third instar - uncleared gut stage, RNA in situ) PMID:21948708; (wandering third instar larval stage, RNA in situ) PMID:21948708
- e (ebony): (third instar larval stage, immunohistochemistry) PMID:12205712; (second instar larval stage, immunohistochemistry) PMID:12205712; 1 more
- Eh (Eclosion hormone): (larval stage, in situ reporter) PMID:32408174
- emp (epithelial membrane protein): (wandering third instar larval stage, RNA in situ) PMID:21948708; (third instar - cleared gut stage, RNA in situ) PMID:21948708
- esg (escargot): (embryonic stage 15, immunohistochemistry) PMID:8620833
- for (foraging): (third instar larval stage, in situ reporter) PMID:30303018
- grh (grainy head): (larval stage, immunohistochemistry) PMID:9343437; (larval stage, in situ reporter) PMID:9343437
- Hr39 (Hormone receptor-like in 39): (embryonic stage 17, in situ reporter) PMID:12618403
- L (Lobe): (third instar larval stage, RNA in situ) PMID:17323106; (larval stage, immunohistochemistry) PMID:32641295; 1 more
- l(3)E8-3-54 (lethal (3) E8-3-54): (embryonic stage 13, in situ reporter) PMID:28305845; (embryonic stage 14, in situ reporter) PMID:28305845; 3 more
- MsrA (Methionine sulfoxide reductase A): (third instar larval stage, RNA in situ) PMID:1295740
- per (period): (larval stage, in situ reporter) PMID:10842219
- pes (peste): (wandering third instar larval stage, RNA in situ) PMID:21948708; (third instar - cleared gut stage, RNA in situ) PMID:21948708
- Pka-C1 (Protein kinase, cAMP-dependent, catalytic subunit 1): (embryonic stage, in situ reporter)
- Pkn (Protein kinase N): (embryonic stage 16, RNA in situ) PMID:10323867
- scb (scab): (embryonic stage 17, RNA in situ) PMID:9409675
- Ser (Serrate): (embryonic stage, protein expression) PMID:1840519; (embryonic stage, RNA in situ) PMID:1840519; 1 more
- slbo (slow border cells): (embryonic stage 13, immunohistochemistry) PMID:1459454
- Snmp2 (Sensory neuron membrane protein 2): (wandering third instar larval stage, RNA in situ) PMID:21948708
- Toll-7 (Toll-7): (embryonic stage 14, RNA in situ) PMID:12617819

Further genes annotated to more specific terms (1):
nau

Structure: embryonic/larval anterior spiracle
Embryonic/larval spiracle housed in a protrusion of the prothoracic segment. These spiracles only become functional in the second instar when the spiracle has a club-like structure with eight lobes. A fine thread from the anterior spiracular gland is associated with each of the lobes. Late in the second instar, 8 protruding branches (papillae) develop around this club like structure, these become the spiracular ducts of the third instar spiracle, each with a spiracular opening.
Identifier: FBbt:00000407
Synonyms: larval anterior spiracle
Parent terms: is a embryonic/larval spiracle; part of prothoracic segment
Child terms with annotated genes: anterior spiracle retractor muscle (1)
